Organism: Rattus norvegicus
Source: miEAA, GO Annotations indirect mature

microRNAs (1):
rno-miR-124-3p

microRNA set: regulation of neuron migration (GO:2001222)
